# vitellogenesis

Organism: Rattus norvegicus
Source: Gene Ontology annotations
Aspect: biological process
Evidence codes: ISO sequence orthology

The production of yolk. Yolk is a mixture of materials used for embryonic nutrition.

Genes annotated directly: acts upstream of or within, ISO (4):
Etv6, Fosl1, Sos1, Zmiz1

Identifier: GO:0007296
Synonyms: yolk formation; yolk production
Parent terms: is a cytoplasm organization; part of female gamete generation
